# SHKBP1

Organism: Homo sapiens
Source: Harmonizome dataset Pathway Commons Protein-Protein Interactions
Set type: interacting protein
Association: protein-protein associations from low-throughput or high-throughput protein-protein interaction data
Measurement: association by data aggregation

SH3KBP1 binding protein 1.  (NCBI Entrez Gene Database, 92799)

Genes (235):
ABLIM1, ABRAXAS2, ACACB, AGAP3, AMPD2, ANKRD28, ANKRD44, APC, ARAF, ARHGEF2, BAD, BAIAP2, BLTP3B, BRAF, BTBD1, BTBD2, BTBD9, CAMKK1, CBL, CCDC6, CCNG1, CDC25C, CDC42EP1, CDK16, CDK17,
CDK18, CEP170, CEP170B, CEP192, CKS1B, CLASP1, CLASP2, CLPB, COL7A1, COPS2, COPS3, COPS4, COPS5, COPS6, COPS7A, COPS7B, COPS8, COPS9, CRBN, CRTC2, CRTC3, CUL1, CUL2, CUL3, CUL4A,
CUL4B, CUL5, CYFIP2, CYLD, DCAF1, DCAF11, DCAF4, DCUN1D1, DDA1, DDB2, DDX6, DENND1A, DENND4A, DENND4C, DMTN, DNAJB1, DOCK11, DTL, EDC3, EIF4E2, ELOC, ENTR1, EPB41L3, EPS8, ERCC8,
EXO1, FAM193A, FBF1, FBXO11, FBXO17, FBXO22, FBXO44, FBXO7, FBXW9, FEM1B, FOXO3, GAPVD1, GARRE1, GIGYF1, GIGYF2, GPS1, GRB2, GRIP1, HDAC4, HDAC5, HDAC7, HECTD1, HGS, IRS2, IRS4,
KCTD3, KIAA0930, KIAA1671, KIF1B, KIF1C, KLC2, KLC4, KLHL13, KLHL15, KLHL20, KLHL22, KLHL24, KLHL42, KLHL8, KLHL9, KRI1, KSR1, LARP1, LIMA1, LMO7, LRR1, LRRC14, LUZP1, MAGED1, MAP2K1,
MAP2K2, MAP3K2, MARK1, MARK2, MARK3, MAST2, MMS19, MTMR12, MTMR3, MTREX, NADK, NAV1, NCKAP1, NCKIPSD, NEDD8, NEK4, NELFA, NELFB, NF1, NFATC4, NOTCH2, PAK4, PARP8, PFKFB2, PHLDB2,
PI4KB, PIK3C2A, PIN1, PKP2, PLEKHA5, PLEKHA7, PLEKHG1, PPFIA1, PPFIBP1, PPM1H, PPP1R9A, PPP1R9B, PPP2R5D, PPP6C, PPP6R1, PPP6R2, PTPN13, PTPN14, PUM1, R3HDM1, R3HDM2, RAB11FIP1, RAB11FIP2, RAD21, RAF1,
RALGPS2, RAPGEF6, RASAL2, RASSF8, RCN2, REEP4, RICTOR, RTKN, SACK1B, SAMD4A, SAMD4B, SEC16A, SH3KBP1, SH3PXD2A, SH3RF1, SH3RF3, SHROOM3, SIPA1L3, SKP2, SMC1A, SMC3, SNX18, SORBS1, SORBS2, SRGAP2,
STAM, STK3, TANC2, TBC1D1, TBC1D22A, TBC1D22B, TBC1D4, TBC1D5, TBK1, TBKBP1, TOR1AIP2, TP53BP2, TPD52L1, TRIM32, TRIM41, TSC2, TTC28, UBC, UBR5, UCHL3, USP10, USP54, USP8, VIPAS39, VPS33B,
WNK1, YWHAB, YWHAE, YWHAG, YWHAH, YWHAQ, YWHAZ, ZCCHC8, ZFP36L2, ZYG11B

Link: http://www.ncbi.nlm.nih.gov/gene/92799
